Cell type: Presomitic mesoderm cell, Embryoid body
Species: Homo sapiens
Database: CellMarker 2.0
Papers: Myogenesis modelled by human pluripotent stem cells: a multi-omic study of Duchenne myopathy early onset. Journal of cachexia, sarcopenia and muscle 2021 (PMID 33586340)
Tissue: Embryoid body
Condition: normal

Marker genes (1):
- FGF8 (fibroblast growth factor 8): experiment (PMID 33586340)
